Organism: Mus musculus
Source: Gene Ontology annotations
Aspect: biological process
Evidence codes: IEA electronic annotation; ISO sequence orthology; ISS sequence or structural similarity

Genes annotated directly (3):
- Rhob (ras homolog family member B): involved in, ISS; IEA; ISO
- S1pr3 (sphingosine-1-phosphate receptor 3): involved in, IEA; ISO
- Vegfa (vascular endothelial growth factor A): involved in, IEA; ISO

GO term: negative regulation of establishment of endothelial barrier
Any process that stops, prevents or reduces the frequency, rate or extent of establishment of endothelial barrier.
Identifier: GO:1903141
Synonyms: down regulation of establishment of endothelial barrier; down-regulation of establishment of endothelial barrier; downregulation of establishment of endothelial barrier
Parent terms: is a negative regulation of endothelial cell development; is a regulation of establishment of endothelial barrier
Regulates: negatively regulates establishment of endothelial barrier
